# NS-2710

Organism: Homo sapiens
Source: Probes & Drugs

Targets (6):
- GABRA1 (gamma-aminobutyric acid type A receptor subunit alpha1): cellular pActivity 8.72
- GABRA2 (gamma-aminobutyric acid type A receptor subunit alpha2): cellular pActivity 7.86
- GABRA3 (gamma-aminobutyric acid type A receptor subunit alpha3): cellular pActivity 7.96
- GABRA5 (gamma-aminobutyric acid type A receptor subunit alpha5): cellular pActivity 8.8
- GABRB3 (gamma-aminobutyric acid type A receptor subunit beta3): cellular pActivity 7.96
- GABRG2 (gamma-aminobutyric acid type A receptor subunit gamma2): cellular pActivity 7.96
